Organism: Homo sapiens
Source: Enrichr library Rummagene transcription factors
Set type: gene sets mined from supplementary tables of open-access papers
Resource: https://rummagene.com/

Genes (202):
ABTB3, ADAMTS10, ADAMTS2, ADM, AFF2, ALDH1L2, APOL1, APOL2, ARG2, ARHGAP28, ASAP3, ATF3, ATOH8, BMAL1, BST2, C1R, C3AR1, CCDC170, CCL18, CCL3, CCL3L1, CCL3L3, CCL4, CCL4L1, CCL4L2,
CCL5, CCL8, CCN4, CD83, CDKN1A, CFB, CFH, CGNL1, CH25H, CLIC5, CMPK2, COL12A1, COL14A1, COL1A1, COL1A2, COL3A1, COL4A1, COL5A2, COL6A3, COL8A1, CRTAC1, CSF2, CXCL10, CXCL11, CXCL5,
CXCL6, CXCL9, CYP7B1, DCLK3, DDX60, DHX58, DPYSL3, DUSP4, EEF2K, EIF2AK2, EMILIN2, EPS8L2, ERAP1, FABP3, FAM20A, FAT3, FBLN1, FBLN2, FBN1, FCAMR, FOLR2, FOLR3, FOSB, FOSL1, FRK,
FTL, G0S2, GABRA4, GALNT15, GAS1, GOLM1, GRIP2, GULP1, HCK, HERC6, HMCN1, HMGA1, HMOX1, HNMT, HSD11B1, HTR2A, IBSP, IFI27, IFI27L1, IFI27L2, IFI35, IFI44, IFI44L, IFIH1, IFIT1,
IFIT1B, IFIT3, IFITM1, IFITM3, IFNAR2, IL10RA, IL4I1, IL7R, IRS2, ISG15, JAK2, KCNMB1, KLHL21, LAMB3, LBP, LEPR, LOXL1, MAOB, MMP13, MPP7, MX1, MX2, MYH11, NAV3, NCCRP1,
NDC80, NFATC2, NOS2, NPTX1, NUCB1, OAS1, OAS2, OAS3, OGN, OLFML1, OLFML3, OMD, PARP9, PCSK9, PDE1A, PDGFD, PDGFRB, PDGFRL, PGF, PGM5, PHLDB2, PLIN2, PLSCR1, PLTP, PLXNA4,
POFUT4, PPP1R15A, PRKAR2B, PRSS1, PRSS2, PRSS3, PRSS3P2, PTGFR, RASSF5, RBM43, RIGI, RSAD2, RTP4, SAMHD1, SCG5, SELE, SELENBP1, SERPINB2, SFRP4, SMS, SPHK1, SQSTM1, SRGN, ST8SIA1, STEAP4,
STX3, THBD, TLR2, TMEM100, TMTC1, TNFRSF10A, TNFRSF10B, TNFRSF10C, TNFRSF10D, TNFSF10, TNFSF15, TOMM34, TRIQK, UBA7, UGP2, ULBP1, ULBP2, ULBP3, UPP1, USP18, USP41P, VAMP5, WARS1, XAF1, ZBTB7C,
ZCCHC2, ZFP36

Set: PMC6591464-Table 4.xlsx-Sheet 1-AIRE Regulated Genes TRA Annotated AIRE
Study: PMC6591464
